Organism: Mus musculus
Source: MSigDB 2026.2.Mm, tumour phenotype ontology

Members (20):
- Ahr (aryl-hydrocarbon receptor)
- Bhlha15 (basic helix-loop-helix family, member a15)
- Bhmt (betaine-homocysteine methyltransferase)
- Cbx7 (chromobox 7)
- Ccndbp1 (cyclin D-type binding-protein 1)
- Entpd5 (ectonucleoside triphosphate diphosphohydrolase 5)
- Fah (fumarylacetoacetate hydrolase)
- Gtf2ird1 (general transcription factor II I repeat domain-containing 1)
- Msh2 (mutS homolog 2)
- Nbn (nibrin)
- Nr1h4 (nuclear receptor subfamily 1, group H, member 4)
- Pex1 (peroxisomal biogenesis factor 1)
- Pms2 (PMS1 homolog2, mismatch repair system component)
- Pten (phosphatase and tensin homolog)
- Rad50 (RAD50 double strand break repair protein)
- Rassf1 (Ras association (RalGDS/AF-6) domain family member 1)
- Sav1 (salvador family WW domain containing 1)
- Stk11 (serine/threonine kinase 11)
- Trim24 (tripartite motif-containing 24)
- Xpa (xeroderma pigmentosum, complementation group A)

Set: MPT_INCREASED_LIVER_ADENOMA_INCIDENCE
greater than the expected number of a benign epithelial neoplasm with a glandular organization arising in the liver, occurring in a specific population in a given time period
Exact source: MP:0003324
